Organism: Mus musculus
Source: miEAA, NPInter mature

microRNAs (1):
mmu-miR-320-3p

microRNA set: NONMMUG016896
